Organism: Mus musculus
Source: MSigDB 2026.2.Mm, GO biological process

Members (18):
- Smpd1 (sphingomyelin phosphodiesterase 1, acid lysosomal)
- Cd74 (CD74 antigen (invariant polypeptide of major histocompatibility complex, class II antigen-associated))
- Lgals1 (lectin, galactose binding, soluble 1)
- Trim11 (tripartite motif-containing 11)
- Nectin2 (nectin cell adhesion molecule 2)
- Tmprss2 (transmembrane protease, serine 2)
- Trim62 (tripartite motif-containing 62)
- Acp2 (acid phosphatase 2, lysosomal)
- Hmgb1 (high mobility group box 1)
- Trim25 (tripartite motif-containing 25)
- P4hb (prolyl 4-hydroxylase, beta polypeptide)
- Cd4 (CD4 antigen)
- Tmprss4 (transmembrane protease, serine 4)
- Ch25h (cholesterol 25-hydroxylase)
- Hs3st5 (heparan sulfate (glucosamine) 3-O-sulfotransferase 5)
- Furin (furin, paired basic amino acid cleaving enzyme)
- Trim38 (tripartite motif-containing 38)
- Bsg (basigin)

Gene list: GOBP_REGULATION_OF_VIRAL_ENTRY_INTO_HOST_CELL
regulation of viral entry into host cell
Exact source: GO:0046596
